Set: MRTFA-AS1
Species: Homo sapiens
Database: Enrichr library lncHUB lncRNA Co-Expression
Set type: genes whose expression correlates most with the named gene across public RNA-seq samples
Resource: https://amp.pharm.mssm.edu/lnchub/

Genes (100):
AGO3, AGO4, ANKAR, ANKRD36, ANKRD36B, ANKRD36C, ANKRD44, ANKRD61, ARID1B, ARL17A, ARL17B, ATAD2B, ATAD5, ATXN3, BAZ2B, BDP1, BIRC6, BTBD18, C11orf65, C6orf163, CCDC200, CD160, EBLN2, GCNT7, GDAP2,
GPATCH2L, GPR18, GPR52, HAPSTR1, HELB, HELZ, HMBOX1, HYCC2, INO80D, KANSL1, KMT2C, LCOR, LRRC37A, LRRC37A2, MDM4, MYSM1, N4BP2L2, NFAT5, NKTR, NOTCH2NLA, NPIPB9, NUTM2G, OCLM, PHC3, PHIP,
POU5F2, PROX2, RBM15, RC3H1, REL, RSKR, SHPRH, SLC60A2, SMG1, SPATA31G1, SPDYE1, SPDYE16, SPDYE2, SPDYE21, SPDYE2B, SPDYE5, SPDYE6, SPDYE9, SREK1, SUMO4, TAS2R13, TAS2R19, TAS2R20, TAS2R3, TAS2R30,
TAS2R31, TAS2R4, TAS2R43, TAS2R46, TAS2R50, TET2, TMPPE, TNRC6B, TSSK4, TYW5, UBN2, USP34, VPS13B, VPS13C, ZBTB37, ZMYM6, ZNF207, ZNF26, ZNF451, ZNF460, ZNF518A, ZNF782, ZNF808, ZNF81, ZNF852
